Organism: Homo sapiens
Source: ChEA3 tissue library, innate immunity
Content: genes co-expressed with the factor in samples of this tissue

Co-expressed genes (300):
ZNF784, GPATCH3, TSSC4, LYSMD4, INAFM1, CTD-2192J16.22, SELENOO, YJU2, RAD9A, MCRIP1, RP11-435I10.4, RP4-583P15.15, NANS, OGFR, RILP, RP11-134F2.8, FPGS, JOSD2, ZGPAT, STX5, ADIRF, MRPS24, MOB2, BATF, TEN1,
BAG1, ATOX1, IFI27L2, AAMDC, TECRP1, RP11-710M11.1, FBXL15, GFER, MZT2B, CCM2, NDUFB11, SDHAF2, WASH3P, EIF4EBP3, MRPL14, UBE2J2, MRPL28, MRPL41, AP003419.11, RPL36AL, CDC26, PDRG1, PRR5, FO538757.1, SDF2L1,
NENF, POLR2L, MRPL54, NFKBIE, LTC4S, AURKAIP1, EDF1, NDUFA11, LENG1, CTC-479C5.12, CINP, ILKAP, XAB2, LIN37, TRAPPC6A, SNRNP35, TMEM79, EGLN2, CFD, CCDC9, ELMO3, AC110615.1, CTNNBL1, BRMS1, RNASEK-C17orf49,
MAP2K2, SPHK1, RBM42, CHMP4B, NICOL1, AP5Z1, TRADD, LENG9, ROMO1, TMEM219, CHMP6, PMFBP1, SAP30BP, ARFRP1, SCN1B, CTU1, BST2, CREB3, RP11-574K11.31, COMTD1, SERTAD1, KRTCAP3, FKBP2, MGMT, EMC9,
SCAND1, MSRB2, CIAO2B, FASTK, IDUA, SMG9, MMP24OS, MIIP, PET100, NSUN5P2, ARID5A, SNF8, PTCHD3P1, RABAC1, CTD-2510F5.6, YIPF2, CYBA, PTGIR, CLEC11A, UBE2S, SEM1, RHBDD3, C18ORF21, LIMS2, MAD2L2,
FAAP20, NFKBIB, SNX22, SLC25A28, SAT2, GADD45GIP1, DAPK3, WHR1, MRPL23, CCDC167, HLX, DPM3, NUDT1, TFPT, MAD2L1BP, SIRT6, EMP3, MICOS10, NOSIP, ACOX3, PHPT1, CCDC152, NDUFA13, NUDT14, TMEM161A,
WASHC1, IGFLR1, ARMC5, PERM1, ZNHIT2, FBXL8, BLOC1S1, AC002398.9, MANBAL, STAT5A, ARFGAP1, TMEM234, POMZP3, E4F1, IFT43, MMACHC, PHKG1, ZNF579, NDUFS6, RFXANK, NECTIN2, TREH, PPP4C, EVA1B, MRPL27,
MPDU1, PQBP1, GADD45G, MCRIP2, SURF1, RPL3P4, S100A4, LAGE3, ARMCX7P, RP11-468E2.4, C11orf68, CCDC124, TMEM208, ZNRF1, ISG15, CNTD1, COX6B1, MRPL20, DPP7, PLEKHO1, ELOB, WASH6P, ATG4D, SGF29, CHKB,
RP9, MICOS13, FRG1CP, LAMTOR2, RP11-397E7.4, C1orf54, TPGS1, METTL1, UQCC4, COPS9, RHCG, FUOM, ARL2, SF3B5, SURF2, ARSA, LMF2, AC006011.4, MVB12A, TMEM160, TUSC2, PEX16, STARD10, TRAPPC1, SWI5,
RELB, RP11-234B24.6, CCDC12, USE1, ZP3, SLC5A2, COMMD7, ADPRS, NME3, ISG20, EXOSC4, BUD31, NDUFC2, AKAP8L, C1orf50, SPATA2L, NUDT2, ZNF428, CDC42EP2, IAH1, DNAAF1, ORAI1, COA8, MTCP1, AC012314.1,
AC012314.2, AC012314.3, AC012314.4, AC012314.5, AC012314.6, AP000347.4, C1QA, DTX2, SNCG, RP13-512J5.1, EHD1, KRTCAP2, NAPA, TSPAN33, UBL5, TMUB1, STX8, POLR2J, GGN, TYMP, CTSF, S100A3, DNLZ, LMAN2, FAM50A,
GMPPA, NDUFA2, ETV3L, APOL2, BMP8A, TEN1-CDK3, CTC-260F20.3, SSNA1, CFAP410, CARD16, SCX, ATP6V1C2, LY6K, MSRA, PSMC1, SQOR, GTF2IRD1P1, ECI1, ATP5ME, HCST, PBDC1, HRAS, MYL5, TRIP10, ZFPM1

Transcription factor: THAP3 (THAP domain containing 3)
